Organism: Homo sapiens
Source: miEAA, miRTarBase mature

microRNAs (11):
hsa-miR-155-5p, hsa-miR-324-5p, hsa-miR-423-3p, hsa-miR-4467, hsa-miR-125b-5p, hsa-miR-6770-3p, hsa-miR-143-3p, hsa-miR-92a-3p, hsa-miR-4770, hsa-miR-6088, hsa-miR-6888-5p

microRNA set: SMARCD2
